Organism: Homo sapiens
Source: miEAA, GO Annotations indirect mature

microRNAs (275):
hsa-let-7a-5p hsa-let-7b-5p hsa-let-7c-5p hsa-let-7d-5p hsa-let-7e-5p hsa-let-7f-5p hsa-let-7g-5p hsa-let-7i-5p hsa-miR-1-3p hsa-miR-107 hsa-miR-1226-3p hsa-miR-1226-5p hsa-miR-1236-3p hsa-miR-1237-5p hsa-miR-124-3p hsa-miR-1249-5p hsa-miR-125b-5p hsa-miR-1262 hsa-miR-1273h-5p hsa-miR-1286 hsa-miR-1292-5p hsa-miR-1321 hsa-miR-138-1-3p hsa-miR-140-3p hsa-miR-146a-3p
hsa-miR-148b-3p hsa-miR-149-3p hsa-miR-155-5p hsa-miR-15a-5p hsa-miR-15b-5p hsa-miR-16-5p hsa-miR-17-5p hsa-miR-1827 hsa-miR-185-5p hsa-miR-187-3p hsa-miR-1915-3p hsa-miR-192-5p hsa-miR-194-5p hsa-miR-196a-5p hsa-miR-196b-3p hsa-miR-196b-5p hsa-miR-204-3p hsa-miR-208a-5p hsa-miR-208b-5p hsa-miR-215-5p hsa-miR-218-5p hsa-miR-24-3p hsa-miR-26b-5p hsa-miR-27a-5p hsa-miR-299-5p
hsa-miR-29a-3p hsa-miR-29b-3p hsa-miR-29c-3p hsa-miR-300 hsa-miR-301a-5p hsa-miR-301b-5p hsa-miR-3074-5p hsa-miR-30b-3p hsa-miR-30c-1-3p hsa-miR-30c-2-3p hsa-miR-31-5p hsa-miR-3119 hsa-miR-3122 hsa-miR-3124-3p hsa-miR-3127-3p hsa-miR-3140-3p hsa-miR-3147 hsa-miR-3151-3p hsa-miR-3155a hsa-miR-3155b hsa-miR-3177-3p hsa-miR-3192-3p hsa-miR-3195 hsa-miR-3202 hsa-miR-320a-3p
hsa-miR-320e hsa-miR-324-5p hsa-miR-335-5p hsa-miR-338-3p hsa-miR-339-5p hsa-miR-3609 hsa-miR-361-5p hsa-miR-3622a-5p hsa-miR-3661 hsa-miR-3663-5p hsa-miR-3681-5p hsa-miR-3689a-3p hsa-miR-3689b-3p hsa-miR-3689c hsa-miR-3691-5p hsa-miR-371a-5p hsa-miR-371b-5p hsa-miR-372-5p hsa-miR-373-5p hsa-miR-375-3p hsa-miR-376b-5p hsa-miR-376c-5p hsa-miR-378a-3p hsa-miR-381-3p hsa-miR-383-5p
hsa-miR-3913-5p hsa-miR-3921 hsa-miR-3939 hsa-miR-3942-5p hsa-miR-421 hsa-miR-4263 hsa-miR-4268 hsa-miR-4284 hsa-miR-4292 hsa-miR-4306 hsa-miR-4316 hsa-miR-4423-5p hsa-miR-4425 hsa-miR-4432 hsa-miR-4433a-5p hsa-miR-4433b-5p hsa-miR-4436a hsa-miR-4458 hsa-miR-4471 hsa-miR-4487 hsa-miR-4488 hsa-miR-4500 hsa-miR-450a-1-3p hsa-miR-4510 hsa-miR-4524a-3p
hsa-miR-4530 hsa-miR-4533 hsa-miR-455-3p hsa-miR-4640-3p hsa-miR-4644 hsa-miR-4646-5p hsa-miR-4648 hsa-miR-4653-5p hsa-miR-4655-5p hsa-miR-4659a-5p hsa-miR-4659b-5p hsa-miR-4690-3p hsa-miR-4697-5p hsa-miR-4701-3p hsa-miR-4703-5p hsa-miR-4704-5p hsa-miR-4716-5p hsa-miR-4726-3p hsa-miR-4727-3p hsa-miR-4728-5p hsa-miR-4735-5p hsa-miR-4739 hsa-miR-4747-5p hsa-miR-4752 hsa-miR-4756-5p
hsa-miR-4766-5p hsa-miR-4768-3p hsa-miR-4772-5p hsa-miR-4776-3p hsa-miR-4786-3p hsa-miR-484 hsa-miR-486-3p hsa-miR-488-3p hsa-miR-5000-3p hsa-miR-5003-5p hsa-miR-5008-5p hsa-miR-501-5p hsa-miR-504-5p hsa-miR-505-5p hsa-miR-5092 hsa-miR-513b-5p hsa-miR-516a-3p hsa-miR-516b-3p hsa-miR-5191 hsa-miR-5196-5p hsa-miR-548aa hsa-miR-548ah-5p hsa-miR-548ap-3p hsa-miR-548az-5p hsa-miR-548n
hsa-miR-548t-3p hsa-miR-548t-5p hsa-miR-5590-5p hsa-miR-564 hsa-miR-5681a hsa-miR-5685 hsa-miR-5692a hsa-miR-570-3p hsa-miR-576-5p hsa-miR-588 hsa-miR-593-3p hsa-miR-601 hsa-miR-6077 hsa-miR-6127 hsa-miR-6129 hsa-miR-6130 hsa-miR-6131 hsa-miR-6133 hsa-miR-615-3p hsa-miR-616-5p hsa-miR-6165 hsa-miR-631 hsa-miR-634 hsa-miR-642b-5p hsa-miR-6501-3p
hsa-miR-6501-5p hsa-miR-6502-3p hsa-miR-6512-3p hsa-miR-6513-5p hsa-miR-6515-5p hsa-miR-659-3p hsa-miR-665 hsa-miR-6720-5p hsa-miR-6730-5p hsa-miR-6731-5p hsa-miR-6732-3p hsa-miR-6736-3p hsa-miR-6736-5p hsa-miR-6739-3p hsa-miR-6740-5p hsa-miR-6742-3p hsa-miR-6756-3p hsa-miR-6756-5p hsa-miR-6760-5p hsa-miR-6764-5p hsa-miR-6765-3p hsa-miR-6766-5p hsa-miR-6776-5p hsa-miR-6779-5p hsa-miR-6780a-5p
hsa-miR-6785-5p hsa-miR-6786-3p hsa-miR-6788-5p hsa-miR-6791-5p hsa-miR-6797-5p hsa-miR-6799-5p hsa-miR-6801-5p hsa-miR-6809-5p hsa-miR-6818-3p hsa-miR-6832-3p hsa-miR-6840-3p hsa-miR-6843-3p hsa-miR-6846-5p hsa-miR-6848-3p hsa-miR-6848-5p hsa-miR-6849-5p hsa-miR-6851-3p hsa-miR-6871-5p hsa-miR-6873-5p hsa-miR-6878-5p hsa-miR-6881-3p hsa-miR-6883-5p hsa-miR-6886-3p hsa-miR-6895-3p hsa-miR-7-5p
hsa-miR-7106-5p hsa-miR-7114-5p hsa-miR-7152-5p hsa-miR-7162-5p hsa-miR-744-3p hsa-miR-744-5p hsa-miR-769-3p hsa-miR-7847-3p hsa-miR-7851-3p hsa-miR-7977 hsa-miR-8055 hsa-miR-8056 hsa-miR-8059 hsa-miR-8085 hsa-miR-8485 hsa-miR-877-3p hsa-miR-877-5p hsa-miR-887-5p hsa-miR-9-5p hsa-miR-92a-1-5p hsa-miR-92b-5p hsa-miR-93-3p hsa-miR-95-5p hsa-miR-9500 hsa-miR-98-5p

microRNA set: lysosomal lumen acidification (GO:0007042)
